16597596-TableS3-1
Homo sapiens, Enrichr library GeneSigDB

Study: PMID:16597596
Set type: gene signatures transcribed from tables of published papers
Resource: https://pubmed.ncbi.nlm.nih.gov/22110038/

Genes (48):
ADM ALDH2 APP BCL6 BST1 CALCOCO2 CAPZB CASP3 CAT CD1D CKAP4 COL4A5 CXCL2 DYNC2LI1 EFR3A FGL2 FTO GMFB GSTM5 HCK HLA-A HLA-C HLA-DMB HLA-DPA1 HLA-DPB1
HLA-DQB1 HLA-DRA HLA-DRB4 HOXA9 IMPA1 KLF9 LTBP1 MYB MYOF NCF2 PBX3 PICALM POLR2A POLR2B RAB31 RASGRP3 RO60 RRAGD SERPINB6 SLC12A2 SMC4 TP53BP2 USP24
